mucopolysaccharidosis Ih/s
Danio rerio, Alliance of Genome Resources disease annotations

A mucopolysaccharidosis I characterized by an intermediate severity of symptoms including short stature, corneal clouding, joint stiffening, umbilical hernia, dysostosis multiplex, hepatosplenomegaly, and little to no intellectual dysfunction that has material basis in homozygous or compound heterozygous mutation in the IDUA gene on chromosome 4p16.3.

Identifier: DOID:0111389
Synonyms: MPS1H/S; MPS1-HS; MPSIH/S; mucopolysaccharidosis, MPS-I-H/S; Mucopolysaccharidosis type 1H/S; Mucopolysaccharidosis Type Ih S
Parent terms: is a autosomal recessive disease; is a mucopolysaccharidosis I
Evidence codes: IEA electronic annotation

Associated genes (1):
- idua (alpha-L-iduronidase): implicated via orthology, IEA based on IDUA (Hsa)
